# phosphatidylinositol N-acetylglucosaminyltransferase activity

Organism: Aspergillus nidulans FGSC A4
Source: Gene Ontology annotations
Aspect: molecular function
Evidence codes: IBA biological aspect of ancestor; IEA electronic annotation

Catalysis of the reaction: UDP-N-acetyl-D-glucosamine + phosphatidylinositol = UDP + N-acetyl-D-glucosaminylphosphatidylinositol.

Genes annotated directly (1):
- ANIA_00636 (phosphatidylinositol N-acetylglucosaminyltransferase SPT14): enables, IBA; IEA

Identifier: GO:0017176
Parent terms: is a acetylglucosaminyltransferase activity
